ubiquitin protein ligase activity (GO:0061630)
Caenorhabditis elegans, WormEnrichr library GO Molecular Function AutoRIF

Set type: genes linked to the term through PubMed papers that mention both

Genes (106):
lin-12 fzr-1 mpk-1 wwp-1 smo-1 cyb-1 madd-2 daf-16 ZK1128.7 hecd-1 cand-1 ina-1 cwn-1 sup-36 let-23 egl-17 sel-10 vhl-1 pha-1 ubc-9 nhl-2 wdr-23 glr-1 unc-5 zyg-11
rpm-1 cif-1 sup-37 bath-42 rnf-1 sao-1 cdc-6 eel-1 unc-97 fem-1 unc-40 wee-1.3 ubc-18 cam-1 C25G6.3 mei-2 fzy-1 fzo-1 cdc-48.1 ari-1.1 cdt-1 emb-1 lig-4 atfs-1 cyd-1
sup-35 pha-4 ric-3 hif-1 rfl-1 tbx-2 gsp-3 mbk-2 par-6 cdk-1 cul-6 cki-1 ddb-1 lin-35 zeel-1 sem-5 cul-2 lin-23 eat-3 mei-1 fem-3 sax-3 unc-6 plr-1 glo-4
cul-1 mig-10 rfp-1 lin-45 pdr-1 unc-45 cwn-2 skpt-1 cdt-2 skr-1 cdc-25.2 cdk-4 cul-4 mel-26 eif-3.F skp-1 gsk-3 ulp-1 daf-2 skn-1 pat-4 lin-18 unc-52 cul-3 fsn-1
lgg-1 peel-1 hal-3 ned-8 cdc-48.2 nos-3
